Organism: Dictyostelium discoideum
Source: Gene Ontology annotations
Aspect: molecular function
Evidence codes: IBA biological aspect of ancestor

Genes annotated directly (1):
- thyA: enables, IBA

GO term: thymidylate synthase activity
Catalysis of the reaction: 5,10-methylenetetrahydrofolate + dUMP = 7,8-dihydrofolate + thymidylate.
Identifier: GO:0004799
Parent terms: is a 5,10-methylenetetrahydrofolate-dependent methyltransferase activity
